# ventricular cardiac muscle cell development

Organism: Rattus norvegicus
Source: Gene Ontology annotations
Aspect: biological process
Evidence codes: IEA electronic annotation; IEP expression pattern; ISO sequence orthology

The process whose specific outcome is the progression of a ventricular cardiac muscle cell over time, from its formation to the mature state. Cardiac muscle cells are striated muscle cells that are responsible for heart contraction. The ventricle is the part of the heart that pumps blood out of the organ.

Genes annotated directly (6):
- Bmp10 (bone morphogenetic protein 10): involved in, IEA; ISO
- Ccnb1 (cyclin B1): involved in, IEP PMID:15253691
- Cdk1 (cyclin-dependent kinase 1): involved in, IEP PMID:15253691
- Fhl2 (four and a half LIM domains 2): involved in, ISO
- Hey2 (hes-related family bHLH transcription factor with YRPW motif 2): involved in, IEA; ISO
- Nkx2-6 (NK2 homeobox 6): involved in, ISO

Genes annotated directly: acts upstream of or within, ISO (4):
- Pitx2 (paired-like homeodomain 2)
- Atg5 (autophagy related 5)
- Lmna (lamin A/C)
- Myh10 (myosin heavy chain 10)

Further genes annotated to more specific terms (2):
Nkx2-5 Prox1

Identifier: GO:0055015
Synonyms: ventricular cardiomyocyte development; ventricular heart muscle cell development
Parent terms: is a cardiac muscle cell development; part of ventricular cardiac muscle cell differentiation
Child terms with annotated genes: ventricular cardiac myofibril assembly (2)
